# decreased transcription during cellular response to calcium ion

Organism: Schizosaccharomyces pombe
Source: PomBase single-locus phenotype annotations

A cellular process phenotype observed in the vegetative growth phase of the life cycle in which transcription occurs to a lower extent than normal during a cellular response to calcium ions. All genes, or a specific subset of genes, may be affected.

Genes whose perturbation gives this phenotype (8):
- msn5 (karyopherin): msn5::ura4+ (disruption, Null, reporter gene assay) PMID:22496451
- ncs1 (calcium-binding protein): ncs1-mec1-promoter-delta (partial_nucleotide_deletion, Not assayed or wild type, reporter gene assay) PMID:20018864
- pac1 (double-strand-specific ribonuclease Pac1): pac1-A324T (unknown, Not assayed or wild type, reporter gene assay) PMID:22496451
- pka1 (cAMP-dependent protein kinase catalytic subunit Pka1): pka1delta (deletion, reporter gene assay) PMID:22496451; pka1+ (wild_type, Overexpression, reporter gene assay) PMID:22496451
- prz1 (calcineurin-responsive transcription factor Prz1): prz1delta (deletion, reporter gene assay) PMID:20018864
- rad24 (14-3-3 protein Rad24): rad24+ (wild_type, Overexpression, reporter gene assay) PMID:22496451
- rad25 (14-3-3 protein Rad25): rad25+ (wild_type, Overexpression, reporter gene assay) PMID:22496451
- tfs1 (transcription elongation factor Tfs1): tfs1delta (deletion, reporter gene assay) PMID:22496451

Identifier: FYPO:0002894
Synonyms: decreased transcription during cellular response to calcium; decreased transcription during cellular response to calcium ion during vegetative growth; decreased transcription in response to calcium; reduced transcription during cellular response to calcium ion
Parent terms: is a decreased transcription during vegetative growth
